Organism: Homo sapiens
Source: Enrichr library Jensen TISSUES (part 1 of 5)
Set type: genes or proteins expressed in a tissue or cell type
Resource: http://tissues.jensenlab.org/

Genes (16553):
TC2N PANK1 TMEM268 GPR19 FAM124A ENSA TVP23C ZCCHC17 PRKG2 CLEC18A HMGA2 SSX5 SOS2 PCNT TRPC1 PLEC SYT7 GTF2A1 NR2C2AP MDFIC HEBP1 ZNF326 WDR53 QRICH1 TRIP10
SMN2 OR1L3 PODXL2 RRAGA LY96 CARMIL3 CDK13 RAC1 RFX2 LUC7L OR2A7 CAMKMT NME5 CCDC171 SCG5 C1orf94 MRPL55 STXBP4 PFKP STARD7 IFNL2 POLDIP3 EIF4E1B ANXA1 F8VRJ9
CGAS RAPGEF2 IL1R2 FIS1 UNK DCLRE1C ELF2 MBP SLC41A2 AURKA TMEM78 TNFSF9 NUDT3 MCOLN3 RSPH4A SNHG32 SBF1 NUDCD2 RDX RBM48 E9PJI5 HKDC1 CAB39L DGKE AMIGO1
UBE2Q2 RELN AL592170 PLS3 FANCA PAN2 MCTP2 KCNK10 TRABD2A DRC1 ZNF93 ZNF665 S1PR1 SLC38A1 SEMA6B DLG5 FAM171A2 MAP2 TACC1 CEPT1 PHB2 DNAI3 CP FAM120A PRSS54
PLEKHG5 ST6GALNAC1 MRPL42 GABPA GEMIN2 H2BW2 LMBRD2 APOBEC3A B3GALNT1 MCRIP2 SOWAHB FXR2 REC114 EMC1 DNAJC27 CTDSPL GAB3 KIF1A SMARCA2 ATP5F1C ZWINT COCH ARHGEF6 UPRT SLC2A14
GEMIN6 MEST RPAP2 POMGNT1 DNM3 AP3D1 TRIP12 CHFR NFKBIL1 SAXO2 MBTPS2 CCDC33 PIK3CD HSF4 FES PBX4 CSGALNACT2 KATNIP PJA2 KLF6 VAMP4 TBP SIGIRR HSPH1 CWC27
SIRPB1 OTOP1 SCRG1 PROK2 ZNF555 RUSC2 ALKBH8 RXFP1 LHX5 HHLA2 MRFAP1L1 EP300 PLIN2 SS18L1 RGL1 ACTG1 PDE12 LRRC69 SRD5A3 IP6K2 HSPA12A HOXB6 KIF20B RPS6KB2 LRMDA
ACY1 KIF19 YG018 LNX2 ATP11A FAM174C SLC25A19 CHMP4C CLEC2L SLC24A2 NRIP2 C12orf60 TMEM106C H2AC15 SND1 SF3A2 RPL27A TIPIN ZNF35 TKTL1 APLF MBD6 COMMD6 MRPL39 HADHA
SREK1IP1 EPHA8 RABEP1 SPATA18 TTL IQCN ARHGEF40 TJAP1 FLRT3 AFG1L ABI3 PLSCR5 PSMB7 ACSM5 CMA1 IFNGR1 SPACDR RPS6 CYP2R1 CLDN11 ENTPD1 RAB33B ZBTB46 LIF ZNF224
DGKA SPPL2A TNFAIP2 CXXC5 FAM182B TM4SF18 NUDT12 TRIM62 OR4X2 HSDL1 NWD1 RXRG ADCY6 TBC1D20 TMTC4 BICD2 PRDX6 FCF1 TLK1 B3GNT3 C8orf33 FERRY3 TTF2 KCNJ10 GHSR
SINHCAF HARBI1 MEA1 C17orf58 NFATC2 FOXP2 ENTREP2 EIF4G3 DUSP11 CLPTM1L SEC13 MOSPD1 TIPE2 SYN3 SNAPC4 ADGRF4 XTBD1 CFLAR EML5 ZNF430 ITIH1 FABP1 SLC26A2 TUBB2A IGSF3
PKIG BTN3A3 SCG3 YEATS2 TNK2 OGFOD1 RBBP8 LILRB1 PRICKLE2 DHX30 AFG2B SNCB AKR1B1 EFL1 THAP2 CCDC34 NEURL1 PYGB POLI CYP26B1 RBM18 CKB SECISBP2 RNF150 WRAP53
PSORS1C1 ATP5PB NIPAL2 SIX4 EPHA3 UBL4B RFK PTPN21 CCDC116 NEGR1 ZNF560 POLR3F ZNF221 RAP1B KCNV1 SELENOT KLHL25 RPL17-C18orf32 TOMM5 NACC1 ITGA2 ROBO3 CARD8 TSEN54 RAD9B
CCDC86 ADGB PIWIL4 H1-7 ADCYAP1 ZNRF4 C1RL SYNC HS3ST3B1 B3GALT1 NISCH AKIRIN2 ATF7 FAM111A ZNF799 MKRN1 ADGRA3 MMP11 RPS6KB1 ATP2A1 CYP4B1 KLHL23 ANKLE1 LRRC30 SLC2A3
BKGD ZBTB41 GPR35 TCEAL1 COL10A1 CEBPZ IRF9 TRMT44 STYK1 CYSLTR1 EPHB3 PPARA ARL14EP SLC35E3 UBA2 MYRFL AP1S2 NPPA LRRC66 MAP9 SACK1C AGBL1 PTGIS GUCY1A2 NGB
LILRA5 GFRA1 C15orf62 TBX2 MLEC PDCD1LG2 CIMIP6 PSME3 AUP1 DDI2 SMAD9 KLRC4 HNRNPA3 GTF2H3 CD3G SNRNP35 MT3 RAB14 KDF1 LRRC41 RSL24D1 POLR3GL BAG2 E2F7 GPT2
APLP2 CYP4F22 ERAP2 FYB2 CTHRC1 NRF1 TRAPPC1 TAB2 P2RY13 LIPH HMGN1 SDAD1 ST7 NME1-NME2 USHBP1 PRKAR2B DIS3L PLCXD3 CTCFL SPMAP1 PCBP4 EXOSC5 TRNAU1AP ARHGAP24 ZNF267
TMEM177 NUDT21 MED12L HOXC13 H4C4 LIG4 TSHZ1 TYW5 TNPO2 UTRN CPXM2 SLCO4A1 TMEM14B SLC25A29 SDR39U1 C1orf220 AP1AR LELP1 KDM5C H2BC1 ZNF334 SHISAL1 SLC7A5 ZNF621 STKLD1
LOC100996760 C6orf89 TBC1D4 SYNPO2 UQCC5 CBFA2T3 CSRNP3 YIPF1 B4GALT4 TMUB2 SCGB1D4 PACSIN1 MON2 TXNDC2 HID1 KIF13B NOB1 ZNF716 COL4A6 RIPOR3 MRPS9 LSMEM2 CMTM1 HNRNPDL REM1
ROPN1B UBTD2 CDKN2D AC115618 USP17L18 ENPEP NAAA PDE1A SCARA3 DCHS1 RPL14 HERC6 AGAP2 LSM11 RPS21 BRF2 AP3B1 OPRPN KCNA10 WBP2NL SERPINB1 CPAP SOX15 CELF4 HBG2
ODR4 PIGG PABIR1 GPAT4 GSG1 IFNLR1 SNX29 PRR33 ZNF394 YARS2 ARSF MAPK4 CDR1 PRSS36 FKBP15 GCFC2 RPLP1 ERI2 NOSTRIN GBP7 B3GNT4 C1QTNF7 CCNQ TRDMT1 FAM149B1
FAM21D HPF1 TSKS TMEM100 LINC01588 KIAA0825 UBE2QL1 CIC KAT2A YI029 RBM27 ZNF770 PRSS1 POLR2D RGS16 ATG4C EXT1 GLT8D1 CTDSP2 RALB IL27 DMWD NDUFB4 CUX1 NEFM
TMEM38A PIP5K1A PYGM EIF4E2 ARHGEF18 XRCC5 ABCC1 PTPRN2 PDGFRL SRPK2 ZNF598 ATP6V0E2 ADCYAP1R1 PTGS2 HOXC8 BBS9 HNRNPLL SNRPA1 TOP2B KIF15 TMEM91 S100A8 HSPA13 SMTNL2 LARP1B
SLC30A5 DARS1 HRAS LZIC GTPBP3 MED18 PITX3 MAPKAPK5 C11orf86 NDUFAB1 NAXD PRKACB RHOXF2 RAD9A GRWD1 CDH18 ZNF701 PTPN1 MTHFD1 ZEB1 NGFR CXCL9 PIEZO2 COG4 YES1
ISOC2 MBD1 CEP104 TUBGCP4 HAUS4 RPE DHX29 PDE6B DMKN PDE4DIP LMBR1 FMC1 ANKRD20A2P TENM3 MOXD1 TAFA2 ALDH1A2 MICOS13 CLBA1 ZRANB2 ACY3 SAMD1 GTF2E2 OR6B3 RAB3GAP1
LAT TBC1D3F NUP133 PTGES3 ENPP3 ARG1 F11 BTNL9 C1QC ESRP1 DOLK TLR6 CCR9 ORC6 ADGRA2 LAP3 AP2S1 DUSP18 SEZ6L2 CCND2 Q96NP5 MIGA1 RTN3 IL22RA2 C8orf34
KNSTRN TEC ZYG11B INPP4A PTCD3 TMIE PROC GRAP GEMIN4 HGD LRRN4CL TRIM55 TNFSF13B EFCAB9 AK3 AK4 TTN AADAT SNRPB MCRS1 CCSER2 URM1 HIVEP3 MTHFD1L TRUB2
PHF3 F9 NAV3 SYNE1 FRMD4B ZNF724 GBX1 GBP5 PRR25 RMC1 DYNLL2 NPY5R PRRC2A FOCAD KCNK16 S100A10 SCAND1 XPO1 NDUFAF6 SLC39A5 ERN1 C4BPA PI4KA LEFTY2 FGG
CRISP1 SPATA45 SNIP1 PLEKHH1 POC5 ADCK5 H2BC18 TTLL11 PNPLA8 SLC39A4 ZMYM2 UBN1 PLOD2 ZNF502 LRRC37B GYPE THAP7 SMYD3 SLC8B1 CCSER1 WNT2B NUP210 CDIPT ALKBH5 FXYD1
NOG PPP1R42 CLCN2 SAPCD2 GPRC5A SLC16A13 FABP7 GPER1 LOC728741 PPP1R13B PKLR ZFP28 LYZL2 MTBP SSPN AIF1L PP13004 NCR3LG1 TMEM63B GOLGA8A SNRNP27 RNF157 ALG5 KLRK1 GPR27
DRC12 CASC3 TMEM237 MST1 FAM24B BUB1 RPS6KA5 CHCHD3 SLC35A3 SLC22A24 RSF1 HIF1AN ZNF516 IRS2 GALNTL5 MED6 PRR3 SLC25A15 CCDC88B KRT40 ADGRF2P SLC38A4 MCAM MYO1D ZNF816
RNH1 ZNF146 IGFBP3 TMPRSS9 NANOS1 B9D2 COPS7A OR1S2 FOXD4L5 OR10V1 OSGEP RASSF7 LSS PROM2 FECH TBC1D25 HLX DIO3 ZNF155 MYO1B PAX2 CD96 PRDX2 GPKOW SEBOX
TBC1D10A SETBP1 MLF2 APOA5 DUOX2 PI3 FAM110C NEU2 DLC1 CSF2RB ANKRD36C QSER1 HLA-DQB1 PRPS1 GARIN6 ELAVL3 SANBR CCDC191 MTURN ANKRD20A4P UTP18 RDH13 PTPRC THAP5 FGGY
CCDC27 PHLPP2 SUMO4 ZNF410 ZNF655 COPS8 LRRTM2 CXCL5 ANO9 GPSM2 SP8 CD27 GLCCI1 LOC100996378 CIBAR1 RSPO1 ABCA12 TEFM FGF10 CDK1 SERPINB9 EPHA2 PAX5 GOLGA3 COL21A1
ARMC9 SMIM8 SNAP47 SH3GL1 TTC7A F2Z352 WFS1 CSF3 DELE1 ZNF483 TSPAN11 MARVELD3 GPR17 SH3RF3 NECTIN4 ZIM3 PUSL1 NENF MRPL28 PLA2G10 NAGLU CEACAM16 SPTBN4 PTGER3 NDUFAF1
PRMT9 CBS SEPTIN14 GOLT1B CST6 GJC2 ZSCAN5B INO80D FRMD8 SH2B3 OR51B5 MEDAG COX19 ARF6 P2RX3 MID1 RNF26 RGS10 ZNF322 FLG2 KCTD17 KHDC1 SLC17A3 FBXL3 COPA
P4HB PEX19 IGSF9 KCNAB1 RAB11FIP1 TMEM255B SLX4 CCDC124 MINPP1 TP53TG3C DTHD1 NAT2 ZNF750 CHLSN C8B NMNAT3 CNR1 TRIR KY F7 ANKRD37 NUDT13 OR9K2 GLCE GOLGA8O
RPS24 LRRC59 ATP5MG SPINT1 EPHB4 SLC30A8 RNF19A RPS17 DSC3 GPR75 ZNF550 MED13 NT5M CD160 LPL SAMD4B OSBPL11 EXOSC6 RSPH14 TASL LEO1 FRG1BP KIAA0319L FAM86B1 MFSD12
CHPF DAZ2 TOB2 DOP1A GDE1 XKRX PGAM2 HLA-DPA1 NDUFA5 MMGT1 CYB561A3 LDHD FBXO6 DBNL IRS4 TMEM182 OGN FAM151A DFFB NR3C2 KLK7 HPS3 ALDH7A1 PDS5B LETMD1
CDCA7 RBM25 RAP2C ZNRF3 PDE11A FUCA1 RAB1B RHOBTB3 NNMT SAXO6 NDUFS8 MYBL1 ZNF433 RPL10 ENPP7 RHEB LCP1 FGF16 GABRE SP4 ZSCAN18 IL23A PRR30 KLHL21 EEF1D
PLCL2 CAMKK1 CEP15 CT45A1 ERC2 KRTAP9-3 ETFA ATG5 PTPRD TBC1D3H POLR3B HS6ST1 ZBTB47 TMEM252 H3C2 RPSA PPP1R18 DEFB131A MED23 WTAP COX7A1 PDIA5 HCLS1 SOX1 PINK1
OXTR MAST4 ITGA6 FAM135B KLK5 ZDHHC8 BCAS4 FIMP1 ZNF12 POLR1D CLN5 OLFML2A SCP2D1 MRPL43 MFSD2A DUSP28 E7ENT1 PRL USP46 SYTL1 FKBP9 RESP18 ZC2HC1C CDCA5 ANKRD2
TMEM218 NCAN SLC8A3 POLD3 PLEKHB2 NOXRED1 BCL9L FCER1A PIGR CCDC57 GNL3L GABARAPL3 WDR1 KCNJ8 MSL2 GGTLC2 TLR1 PPP2CB DIRC1 MGST3 SEPTIN8 AJM1 PRKD2 ZNHIT1 FBXL14
ZCCHC2 RAPSN PHACTR3 GJD2 ALKBH3 STEAP1 CAPS2 ADAM21 FNIP2 NUMBL RTKN2 AGBL5 ZNF721 UHRF2 ANKRD36BP1 KRTCAP2 CMC4 XRCC4 FBXO25 H2BC9 PLSCR4 CTU2 DDX55 SUCO CRTC2
STAM2 B9A019 MSN MEIS1 ZNF626 MCCC2 MTHFSD NCCRP1 LIPM ME2 DNAJB2 WWC3 PLEKHH2 ABCC8 LEMD3 UGDH LMF2 EPDR1 PDE4A IL15RA OSBPL8 INPP5A AP2M1 LRSAM1 SPATA16
AQP11 CYP19A1 GATA1 PRRT2 ASB7 SEMA5B GCNT3 CBX1 SACK1F FBXL17 DEFB1 OSTC CACNA2D3 PLBD1 MVP BBS12 FAM47B KLHL17 PLG ARMC2 TIPARP NBPF3 ZBTB42 TSPAN33 MRPS34
P2RX7 NFKB2 PLTP FAAP24 HPGD ZNF189 CLDN3 HS3ST1 ARHGAP31 RANBP10 LINC01599 ZNF418 ZFP3 PDE10A SNX25 ACBD6 USP24 TM4SF1 ADISSP OR51E2 UGT2B4 ADGRB3 SPRING1 KDM1A CFAP57
TNFRSF11B ATP13A4 FGD2 TERT NHERF4 GDPD2 EFCAB6 GC ZIC2 GPR52 TUFT1 SGMS1 RAD51 CDH11 RAD18 CCNP KCNH2 ICOS LMOD1 ACSL6 DOCK4 FXYD6 ST7-OT4 TNIP3 PLEKHD1
AGAP1 HS3ST2 PAPSS2 TOX4 H7C4H0 CABYR SLFN11 PRMT6 ITIH3 NLRP2 IPO4 CGRRF1 OGDH CUL9 PPP1R26 INTS9 BBS7 RELB SELPLG CWC25 SHANK1 BCAM SGSM2 LHX2 POLR1B
PPT2 RGS4 IPPK MARCKSL1 CAMK1G SH2D2A NLRP5 C6orf58 ST6GALNAC3 ONECUT2 UBL7 DEFB125 NDUFV3 BLOC1S6 RWDD2A CLRN1 ROPN1L MIGA2 MYH8 ARL15 ZUP1 OPTN PNPLA7 PLEKHG7 GPAA1
ARL13B NCMAP QPCT FGF9 AP3M1 CCDC13 BRINP3 TMEM236 DUSP9 ESPN CABIN1 PON1 MCM10 G3BP1 NXF3 ICAM2 SVEP1 IL18 GPM6B MMP7 MORF4L1 ZNF529 C9orf152 OR51M1 GALNT10
VANGL2 CCDC172 PPP1R27 CSNK1G1 ST3GAL2 CDC42EP3 MAPK8IP1 IL32 SERPING1 NSMAF MXRA7 TMEM115 CEACAM19 ZNF814 OXSR1 ZNF585A RASL11B UNC13B THYN1 IMMP1L SYT8 CDC42BPG KLF17 YU007 ZNF75A
ZNF823 CRACR2B POLR2H DACH2 RBM14 DIXDC1 RAD1 ALS2 PEX12 MYOZ1 TACC2 DCAKD CA14 SLC43A2 ATP5ME FAM43A ZDHHC18 ADCK1 NIT2 A4D251 DDX46 FAM241B COL6A1 CEACAM4 MRPS11
DOCK5 KGD4 CEP85L PCSK5 SCNN1B THAP9 KCNIP3 FHL1 TTI1 FAM199X SERP2 SYT11 MAP7D3 TRMT10B CHN2 DHDDS FOXD4L1 SOS1 CD69 GZF1 DNPH1 TRPM2 LINC02897 PHEX PLEKHG2
HECTD1 H2BC13 PMM2 MMP26 LRRC72 TSPAN16 RCN1 RFC1 POU6F1 TRIM3 TTC12 CSNK2A2 ADGRL3 SAP30BP PDE9A SEC61A1 ADAM15 UBE2W OVOL1 CT47B1 RDH5 SIAE CDK16 TBX18 F8A2
DNAJC25 NTHL1 MYT1L CENPN VPS13B NR2C1 KCNIP4 NPB CCDC66 DRD2 CCDC102A H2AC1 ZC3H7B FCSK USP22 RPS27A PAOX SULF2 NASP RETNLB ZNF548 HSBP1 BTG4 ANKRD20A1 EBF1
NAP1L5 DUSP19 ADCY1 CFHR5 TBC1D2B DTNBP1 ZNF142 HDC UTP14A NEK3 ERICH1 TMEM178A DYNC1H1 MAST2 ANGPTL2 ZNF84 LTN1 HOMER3 TPM3 ZNF34 MELK MAGED2 FASTKD5 AMDHD2 SERPINB8
ABCB8 TRMT10C AEBP1 CDK6 NME3 RRP7A TLR2 MAPK12 TCF7L2 SUFU ZNF492 MAT1A ZNF714 OSGIN1 STARD3NL DAPK1 PPP1R12B DHX32 SPANXD MAEL PLPP4 ZNF546 PRMT1 MECP2 DNAJC14
ZER1 ADO OXLD1 TCF15 GOSR1 UXT PDE6A P4HTM TIMM50 CAPNS1 VPS52 C15orf32 SEMA4G ZNF213 GADD45GIP1 CRLF3 CCDC126 GARNL3 CASTOR1 SEC24B RIPPLY3 NANOS2 CDC7 TKT BCO2
KBTBD6 CIT AKAP12 COX16 BTG1 CIDEB SEMA4A SLTM LY6E ZSWIM7 ZDHHC20 PARPBP MED22 HSDL2-AS1 BHLHE40 MINAR2 GFRAL MAPK8 WIPF3 LSR PNP CCDC59 RAP2A PTCHD1 AGRP
ANGPTL4 QPCTL ZNF382 ZNF296 SCD5 AIFM2 GOLM1 ZNF579 GBP4 COL16A1 ZNF114 RP9 SNED1 CASD1 JHY MAPK14 DEFB118 ARL10 HSD11B2 GOLGA6B MAP2K2 GTF3A CHCHD2 HSD11B1L TRAM1L1
ZNF445 OR4K1 GPR152 UBE2Q1 ELAVL4 ETFB HERC3 ADGRL4 KDM8 ACAT1 SRSF2 ZMYM4 SYT13 TNIK FRMD3 SPEG HTT XK IGIP FCRL6 DPPA5 ZNF654 B4GALNT2 MED30 C1orf174
SRSF12 THOC6 ADAMTS6 APOA2 FIRRM GAST EXTL1 SNAP23 ZBTB24 LRIG2 PHF20L1 RPAP1 DBH ORC2 MADD PIKFYVE UBQLN2 RIPOR1 CDCA4 ZNF681 ZFP91 NDUFB7 DNAL1 TARS1 AHCTF1
ZNF497 TP53BP1 TADA2B TSTD1 KCNK13 RECK THBD OR2AE1 ATP6AP2 MMP25 SCUBE3 DSCAML1 FCGBP ASB5 WTIP SELENOH HTR3B DAXX TTC16 ANKRD30B NDRG2 ATP9B TBC1D10B ATAD3B ADGRE5
PCDHB10 EVC2 SECISBP2L G6PC1 OLFML2B FGF19 C10orf62 GKN2 ECD GPR180 NETO2 NFYC CACNA2D2 FGD1 AP4M1 MRPL36 PRR5-ARHGAP8 SLCO4C1 TAF15 LHB POLR1F NID1 BRD1 FAM8A1 POLR2B
CEP170 POP7 BID IL17RE TRMT61A SLC11A2 CLCF1 TMEM54 CROCC G3BP2 E4F1 RFX7 NAV2 IKBKE LNX1 ADAMTS8 DBT LHFPL3 BRF1 SCFD1 SLC16A10 C3orf38 RAB40C NMU SZRD1
RETREG2 SCN3A VPS28 CPNE5 ARFGAP1 RPL3 DOCK7 IFI27L1 ABCD4 TMEM223 LMO7DN CLIP1 H3C12 RAB9B ZNF740 KRTCAP3 URAD GPATCH11 Q6ZRL6 KRT5 FXYD5 KIR3DX1 FNDC4 DENND4A MPHOSPH6
CDC16 CDH23 EID2 SPDYE1 ZFPM2 ACE2 AEN PTPDC1 PCDHB3 SLC25A13 LRFN4 TMEM187 ELMOD1 HMGB2 SLC30A10 IFT80 GRM7 GJB1 CLEC4E COG8 SPATA2L OR2K2 DHX9 RPIA MRPL17
ITSN2 DRC9 INO80 EXOSC4 SRP54 PRADC1 UTP4 NRN1L EIF3I ITPRID2 MSX2 VSTM2A HNRNPH1 ARLN HES2 ACOXL WDTC1 SLC6A8 JTB OSBP XRCC1 TEX261 PCDHB8 HIP1 ANKRD34C
CFAP119 SHCBP1L SYCN TUSC2 CDC45 SOX11 TNFSF14 ERI3 MUC13 PGAP2 USP53 APLP1 USP37 RAPGEF3 CEP350 RABL3 COX7A2 NINJ1 TENT4A ZNF541 ASPDH ZNF429 FCN1 COX8C FLNA
METTL5 TRIM37 NCKAP1L TF LAMB3 SPON2 CTSL SOCS1 TRIM26 HAPSTR1 GZMH ZFYVE19 CATSPERG ZNF287 PTPRT RPL36 ANAPC15 PSMB9 B7WPI5 MAP3K6 CDC42SE1 PABIR3 PFKFB4 FBXW11 TFF3
IFNAR2 SRY NCAPD3 CCL5 ZMPSTE24 KRT4 SCAF4 DHFR DOP1B RWDD4 LMBRD1 HAPLN3 FAM170B VSIR FAM170A SNX21 DCBLD1 ITGA7 CPQ CORT UNC13C WDR46 MED10 RTL5 H2BC7
CD177 CMTM4 EPHX4 DDX47 RBSN MT-CO1 ACKR4 ZNF18 ARF1 EDEM1 MARVELD2 WIPF1 AKNA ZNF346 CYGB NGLY1 NIPSNAP3B MORC2 CTAGE4 KRI1 NBN H3C3 SPRY1 ZNF496 TNC
ZBBX COX15 GTF2B GPR68 ISL1 CDT1 PLA2G12A CASP14 AZIN2 FAM151B OCA2 OTUB1 GPR83 CADM1 TRAPPC14 RCBTB1 PDZRN4 ZMAT2 RLN3 LPAR1 LSM12 QTRT2 DUSP3 EFHC2 UBE2D2
BLM ANKRD55 MPLKIP MAP7D1 PPHLN1 WDR36 SURF4 CXCL6 KLHL38 WFDC12 P3H1 GATA2 CCZ1 FABP5 WIPI1 B4GALT6 KLKB1 BPTF BABAM2 DDX60 GATA6 COL4A5 MAGEE1 CUL4B TIMP2
FGFBP2 DNAI2 PARP1 NUDT10 LAMC2 TTC6 CSTF3 SNX31 CIAPIN1 KLF5 DBNDD2 GLT8D2 G5E958 VOPP1 PDZD8 WDR70 IFNE RPS13 KCNC3 AJAP1 KLHDC4 LIFR DCAF7 PRRT4 LYPLAL1
CCN5 DDA1 DNTTIP1 PARP12 DERL2 LITAF IFIT1B PUM3 APOC2 RBPMS TRMT5 MIR9-1HG NOP56 FAM162B SLIT2 ADGRG5 ACOT7 CLPX PLCG2 ARID4A C3orf62 TRIB3 METTL4 ZFYVE26 ABTB1
GTF2H2C TMEM203 CALCRL TMEM52B PSMG2 MAP2K1 ZDHHC7 CNBD2 DPYS UQCC1 SLC45A4 OR6F1 CSDE1 ARHGAP27 CACNG1 UTP11 AFAP1L2 RGS3 JPT2 CCDC92 ARHGEF35 DCPS ORAI3 POTEI ELP1
SMYD2 PTN TBATA NNAT CTNNA1 ENOX1 GPNMB DNASE1L1 MIS18A CTSC ZNF81 POFUT2 LEP PARP2 ANXA6 RAB11FIP2 PIM2 ZNF440 TSPAN1 TUBB2B NOCT CMAHP CEP295 LRRC20 JADE2
ACTG2 MYEF2 TPPP SLC49A4 EPB42 IFRD2 WDR62 LAMTOR5 GAS2 SMG1 IRF1 CYP2C9 SOWAHA VSIG10 COL19A1 OCLN CCBE1 ARPC3 ZFP36 SNRPA STARD5 TRAF7 VPS36 HOXB5 CRMP1
TLNRD1 IKZF3 WIPI2 H4C15 MUC16 TRIM72 RARRES1 APOL3 H2AC4 TFAP2D GAPT PFDN1 EIF2S3B CARS1 PAM16 TSPEAR KLF2 HBZ TAS1R3 ARID5A OTUD6B RIPK1 CD109 GUCY2C GOLGA1
NKTR AKT1 PLA2G3 CXCL12 AP5M1 CBX3 OBSCN FRY RSPH1 SMC4 SLC16A2 SSH3 COPS9 ZNF414 EPHB6 USP43 EFCC1 GREB1L ZBTB33 HPS1 EHD4 COL27A1 SHISA6 SNRPB2 TNFRSF25
MYOM3 KRIT1 IRS1 MYCT1 CHTF8 FRMPD1 PAX4 MEIS3 MAGED4 UROD CCDC87 TMSB10 HSPA5 TPRG1 ARHGEF19 SULT2A1 TBC1D2 TRIM43 EPCIP CCNK KRT78 IGF2BP1 NOL4L CBR1 FAM234A
IGF2BP2 AMN1 ARMC3 ALKBH1 CCDC144A C6orf118 SNAI2 FETUB PGM3 CCNB3 RASD1 PCED1B DYNLT1 BAIAP2L2 PPP4C STOX1 XAF1 TMEM38B APPL2 KRT86 MRGPRD PSMB5 ADAMTS4 GSTA4 POFUT3
SMAD4 ZBTB22 ZP4 IGSF22 MFAP4 MAPK7 ENPP4 VAX1 ZNF304 AIG1 PIGH FAM114A2 CC2D1A DNAH5 CLDN25 ACP7 FAM209B GCOM1 JCAD HGF PSIP1 EVX2 ENDOU UFSP1 B8ZZR3
AKAP14 CLOCK SHMT1 PLAU PIANP FKRP BPIFB3 SLC2A1 MCUB PPME1 TOMM22 MYLK3 CITED2 C4B PPFIA3 VDAC2 SDR42E1 MAP10 MAGED4B LPCAT2 PLCL1 NUMA1 DEPDC7 PRTFDC1 ZNF596
TUBGCP3 CACNB4 MAT2A ZNF781 PATJ NOTCH1 ACP1 UNC13D GNRH2 CILK1 RNF19B HSD17B11 CIAO2A DNAJA4 PIN4 APP SPIN1 EMC6 VDAC3 ALKAL1 USP42 PRNP RNF43 ATP12A BRICD5
TWF2 CCP110 TRIM13 IFRD1 PNISR VAMP7 MAN2B2 CCDC12 PPDPF PPIP5K1 ZNF254 CYSTM1 PRX ZNF30 RTBDN B3GNT8 DUSP2 SRRD TM4SF4 PLD5 SLC35F2 RCC2 RTL6 G6PD PRKCSH
H6PD C21orf58 GPR155 CYP4F3 NLGN4Y MALL COXFA4L2 CEACAM6 PHF20 H2AC18 MFAP1 FAM120B ECT2L UBA5 KPNA1 RNF32-DT CADM4 HSD17B4 TIGIT SLC15A5 KRT13 TOR2A SVOP FUBP1 ZP2
FXYD3 FBXO10 MRC2 SCN2B ORMDL2 RPRM ZNF90 IL4I1 PDP2 MMP10 YBX1 TTBK1 DNAAF11 ZNF324 Q9H388 KRT14 KLHL36 DCDC2 SVBP ACER1 PIR SCRT1 SPATA6L EVL RPP21
KCNRG UCP3 RALA AMT F8A3 KRT27 SARS2 SPATS2 S1PR4 EGR4 PCNA SPNS1 CD83 SLCO1B3 IL17D A1BG CD200R1L DEFA1B FOXA2 CENPW GSTCD CNDP1 BAZ1A CIITA MAP3K2
RIPK4 INSM1 TSPAN19 SH2D4A IL12A FAM157A CRTC1 PARP3 CENPC CARTPT GALR2 SEC11C NOTCH4 CALML6 RNPC3 FKBP1C SIKE1 FUNDC1 FOXA3 ACVR1 RAPH1 SELL ANO5 FASTKD2 KLHL15
ADH5 PTGR2 CRTAM HLA-DRB1 SEC11A SERPINB5 SCN4A G0S2 FTO CAMSAP2 CDK19 CLASP1 KMT2C ITPKC SPATA31H1 TECPR1 ERCC1 IL1A FAM124B CALM2 GPR157 KLC1 HBEGF STX7 TRMT2B
NOM1 LONRF3 ATXN3L ANXA13 ZNF250 LRGUK AOPEP FAF1 SREBF2 CYP39A1 C1GALT1 ZNF501 MAGEB17 TCHP EFEMP1 TIMM17B NINL ZNF263 ZNF662 PEF1 FGF13 PLCE1 CHST15 TICAM1 RRP9
TTLL12 ARID1A ARHGDIA GABARAP TRPM6 LDB2 DNAJC1 PAQR4 LTB4R2 ADGRG1 PRELP ZFYVE21 COPB2 TMEM230 LHX8 RRP1 PPID CEP57L1 CEP135 SLC4A9 E2F4 CLNK KDM5B WNT16 AKR1E2
PSMD5 CEP41 CAPRIN2 PLA2G12B NSF RBIS RO60 ZGLP1 CCDC38 SV2B BCCIP UAP1 SH2B2 TDRD10 KLHL3 MARK1 EPG5 GALNT8 KIAA1755 MROH2B B4GALT5 LUC7L3 PPP1R14A SULT1A1 GNPNAT1
ADGRV1 H2BC17 SLC12A6 IL15 DPEP2 ADAMTSL4 CABP1 MFAP3 ASXL1 SHROOM1 SSH2 GGNBP2 NT5DC3 DSTN INO80C CIB1 NSMF ZNF804B EFNA5 CD99L2 PGC SYVN1 ANAPC2 PKD1P1 TSGA10
TBXA2R CLCN6 PTPRA MYOF C8orf82 AHR P2RX4 GPR108 IRAK1BP1 TAPBPL TBXAS1 ZNF682 UFD1 HHEX MYT1 TYRO3 RGCC CDC42EP4 ZNF845 SH2D6 DIPK2B FEN1 KLC2 SAXO4 ZYG11A
KCNQ2 RNASEH2A TCOF1 L3MBTL1 BLMH GPR37 PPM1G PPP1R2 TRIP4 AQP3 PDLIM2 ADGRG7 FAM89A RCAN3 DBX1 SNX12 PCYT2 PER1 SYT1 CPT1A GLIPR1L2 COPE NAALADL2 ENO3 HSD17B10
HNRNPCL1 AKR1C3 MAN1A2 CRYBG1 NME6 HIVEP2 CAV3 PLEKHH3 PPP2R3B DUSP14 ABCA3 YWHAG NUGGC DCAF11 PBX2 CDKN2AIP MMP24 SLC17A9 H0Y6Q5 DPM1 NEUROD1 DNAAF6 GSTM3 SLC13A3 RHOJ
KAZN IDNK GAS2L1 SNAPC5 RBKS ZNF844 PLCB4 HOXB7 PSMD8 PLRG1 TMEM134 CEP97 SPECC1L SDC3 SC5D NUP153 ZNF852 TRPV2 UBXN11 CHCHD4 FAP SIPA1L1 KLHL12 RBM44 WDR5
RBM33 RBM7 STAG3 CLEC3A GCSAM GNL2 TAP2 OR2AK2 TEX22 EDEM2 OR2V2 EN2 PYGO1 TCEANC PPP2R5D SEPTIN4 RPAIN TRIM68 ZBTB4 SERPINA10 MAGEH1 PCDH7 DPP10 DMAC2 SERPINC1
ARAP2 S100A12 CD6 ESRRG EIF4E3 LRRC55 NECAB2 PRICKLE4 PSPH NXT1 WASL PCDHAC2 E7EN36 LHFPL4 CES4A SPOCK1 MCEE TIGAR PEPD CALB1 ENPP6 DEGS2 CAPZA2 C9orf43 ATP5F1B
SH3RF1 MAP1B KIAA1217 TBC1D19 NT5DC1 TSSK3 SERPINE2 SACS MIOS PPP2R5B FOLR2 ARK2N SMIM20 ZNF619 TAGLN3 SEPTIN1 CENPB CD9 RBM42 UBE2L6 DAPK3 INTS4 CYB5R3 CTPS2 CUBN
FLYWCH2 OR5V1 ZNF667 CORO1A MAP3K15 DNAI4 TMLHE ATF7IP2 MRPL51 IL27RA NBPF11 JAK3 HOGA1 COX18 KLK14 KLK10 DDIT3 GRIPAP1 PRR27 CACTIN POLE4 ANKRD13A PPP1R1A HTR1D CTDNEP1
CENPI LDB1 TMA16 DNAJC18 PLEKHF2 HOMER2 CIDEC EPN3 TK1 ZNF141 SSBP2 TFAP2C DENND1B TRAF2 TFPT NLN RBM10 CLDN10 FBLN1 ASCC2 CHST11 OVOL3 RPL28 ZNF708 GCM1
MLC1 PRTN3 OSBPL10 MAP1LC3B2 RUVBL2 CSTPP1 TBC1D3B FBN1 MS4A6E DLL3 SLC2A8 ACOT11 XYLT2 RPL18 SPIRE2 CCNG1 SMARCA5 DHX33 ABCA13 TTLL10 SLC16A3 SERPINB10 UBE2R2 ATP2A3 CFDP1
ZBTB8A LGALS9B IDI1 APBB1IP ZDHHC9 KBTBD13 E7ENX8 DLG1 SPMIP8 SLC25A5 WNT3A CGN EMX1 EFCAB10 PLXNA3 KRT2 ZNF567 RCC1 FARSB CD163L1 SLC9B2 SAR1B RBM22 GHRL R3HDM4
SLC1A1 PCGF1 TAX1BP3 CSNK2A1 CDC37 DPY30 ZNF879 PGGHG NHERF2 TRADD COXFA4L3 TBCA MAPRE3 FLNB NUDC BTBD2 ALDH5A1 OSM PRKAG2 CLCC1 BMPER IRX2 PGLYRP2 E2F3 SASH1
RNASEK FA2H CIMAP1C ZSCAN21 SORD SSTR2 MAP3K8 RSPO2 NUBP1 SUPT20H CDH24 SF3B2 IL17B ICAM5 BPNT1 RAB3GAP2 ARHGEF15 SOCS5 NQO2 CABCOCO1 CNNM2 LRP2 LYL1 CKMT1A IGBP1
RASGRP1 MYH13 CACNA1D CIMIP2B RHOBTB1 MGLL TMEM179 FBXL8 SCMH1 GTF3C5 MOB4 ZIC1 C2CD5 CA1 TANGO2 MTO1 PNPLA1 CCN3 ZNF487 H1-4 CCDC107 TTC28 EGFL8 ULBP1 CEP85
NFKBID ATP8B3 NDUFB6 C11orf52 CNBP INSYN1 TCEAL5 CLEC2B DTYMK CDC42BPA ELANE NUDT4 CYB5B JAM2 TMCC1 RBM45 I3L2F9 DPPA4 UBE2D1 MAML1 LOC100132247 CACNG7 SNURF MTOR LCOR
SLC51B PTCD2 HCN4 CYP2C19 PF4 RFLNB BABAM1 CDC14A ZBTB3 SRSF9 OBI1 SOWAHD CHD5 GXYLT2 CT47A12 RPL35A YRDC GOT1 BPI NICN1 WHAMM D6RHG8 SAMD14 SH3PXD2B NFASC
LYRM4 NUDT16 TMEM14EP HIGD1C NDUFAF2 CYB5R2 MCF2L2 RNF169 ARID5B RTCB DMBT1 VEZT ZNF512 HSPA4 GPR141 UFL1 SUPT5H CEMIP VPS13C MYLK2 DMRTA2 MAP3K7 ZGPAT TBC1D10C TBL1Y
FAM107A ANKHD1 B3GALT4 CHST1 KIF6 ALDH9A1 SATB1 ASPG TAF1C TMPRSS3 PEAK1 CSKMT GRIK3 ARMCX6 CXCL17 ZCCHC4 TUBA1C ARB2A SLC3A2 A2A3Q1 FABP4 ACO1 CTLA4 ZBTB17 SMS
DIPK1A ODAD1 JDP2 CHML RNF10 PDSS2 RPL32 FFAR4 METTL16 FAM227B TFR2 PPP4R2 KLHL34 MAGIX SFTA3 MOB1B F11R BMPR2 TMEM220 LPGAT1 LRRC3B RGS18 ARRDC2 RND1 PLAAT4
MLH1 GPR183 GNAT2 MCRIP1 DEPDC5 KRABD1 FOXF2 ALDOB ETV5 RRP12 RRAS2 NSUN4 HEY1 RTCA HIVEP1 GNB5 IGFBP4 CFAP126 TLE5 MGRN1 PI15 GGT7 SCG2 CELF1 GBGT1
TRIM16 SGCB DCTN3 UQCRH EPHA10 SAMD9 SULT1C2 KIFBP MAU2 DOCK9 M1AP SLC4A2 NOS2 VPS54 SNCG FMO1 TOP2A FREM3 CDH13 CCDC127 FZD5 DUSP7 WNT7A IZUMO3 FHIT
FSIP1 LVRN PIK3AP1 TRUB1 LRATD2 TSPAN18 PHF13 BLACE GPS2 IFT22 USO1 ATM ATR ITIH5 CUL4A CES3 BAZ1B SGSM1 SLC35H1 BICRAL ATF3 PIK3R1 TLR5 UNC119B SYT4
SPTAN1 RAET1E HADH PPP4R4 STK32B F2RL1 NPAS2 PDK1 TGM1 CCDC174 FAM120C ZBTB39 FAM171A1 COMMD8 S100A13 SMARCD2 EHD1 TMEM179B SELENOW EFCAB8 ATP5MJ OR8K1 RPRD1B COA4 TNFRSF10D
FAM228B SPATA20 DPH1 BEX5 KIF9 RAD54L PNOC RAB3IP TREML2 GORAB CFP TRIM56 PDCL CCDC183 CYSLTR2 TM9SF4 MTMR3 SATL1 D2HGDH TMT1B ANXA5 SLC25A35 MICAL1 OSBPL7 DNM1
LTA4H MTAP MSX1 CYC1 G6PC3 ADPRS ABCF3 DYNC1LI2 SEMA3D SCARB1 ATOH8 ZNF292 ISYNA1 HMBOX1 TRAPPC6B SLC15A4 KCTD16 YWHAQ NOL6 TIMM8B P2RX6 WASHC3 AGL HARS2 SEC24A
PDK4 RSPRY1 ID2 CHODL SLC25A42 CLK2 HCK CES1 SKI DAP KIF3A MMS19 PTPN7 COQ6 FBXL18 SETMAR CAP1 BCL7A EOLA1 MSH4 TRIQK MTFR2 ATL2 RABIF RBM41
PTPRB RMND1 CASTOR2 C19orf25 DUSP6 HYAL2 ZNF776 CNGA3 SMCO4 DNAJC8 SNX6 CD302 USP28 SLC32A1 TRIM11 MBOAT1 CLDN18 CDRT4 ARIH1 IFIT1 SLC9A6 FER PCF11 CD84 RGS20
HOXA1 ROR1 NRBP1 LST1 SASH3 SERPINH1 APBB3 FERD3L CPNE9 RAVER2 PRUNE2 EIF4EBP2 RBM12 VAMP3 CFD GRB7 LIAT1 IFT56 DPH5 TMEM35B PTCH1 HEMGN PGBD3 GNB1L CD300LF
NUDT1 TSC1 IRF2BP2 FANCG SESTD1 ATPAF2 SSTR4 NDUFV2 TADA1 SRFBP1 SGCE LL0XNC01-19D8 HUS1 FRRS1 RPL22 PHLDA2 DICER1 EPS8L3 CCSAP MROH6 APIP ZFAND3 SPANXC CORO7-PAM16 C6
ZNF695 ATP6V1E2 PF4V1 DCLK1 IWS1 CCDC148 ARF3 PBRM1 WNT10A SRSF7 BATF3 SLC22A16 SLC25A6 CGGBP1 NCLN EAF2 TBC1D23 BTBD19 PRAMEF10 PEDS1 HRK MSRB1 PIP4K2B CFAP69 LMOD2
TOMM20 HDAC9 ICAM1 AC145212 FCRLA ABHD14B GMPS TJP2 MMD RHPN1 AP1B1 LRAT ZNF2 XIAP RPSA2 RAPGEF4 HAL TRIM4 EPS15 HCFC1R1 ATP8B4 ZNF257 ACVR1C SPICE1 C5orf34
SETDB2 PHC3 SEPTIN10 DLD IVD SIK3 KRT79 RARA MBTD1 CMC2 RHOF MPP3 MAN1B1 COLGALT2 TRAPPC10 FBXO46 MYLK4 PYY ZFYVE16 IDH1 PLIN1 TP53RK CLP1 EPCAM AGAP6
NOL4 OPCML TOR1AIP1 DOLPP1 CYFIP1 KIF2A KDM2A ENTREP1 ZNF280A SLC35B1 PCGF3 CCDC190 TBX5 KPNA7 ASL PHKG1 NR4A1 RIC8B FANK1 SMG9 GGA2 NUP160 DLEC1 RPA4 DOCK10
TRIM38 VWA8 FCER1G RPL31 EIF4EBP3 CNN2 TMEM18 SCNM1 SAA2 H1-0 BCKDHB PGF CSF2 FSTL3 LZTFL1 KLHL6 CFAP77 ITGBL1 WNT10B R3HCC1L MAMLD1 LLGL1 CD81 SGSH PRKAR1A
CA11 RPS15A CEP76 VEGFC FAM186B APRG1 SEMA3F VAV1 SMYD4 C22orf46P VSTM4 ADCY8 TAF1D MECR GUCY1B1 SFMBT2 SLC25A53 GNB1 ZNF606 DMBX1 MT1E PRAG1 MSRB2 TDRD9 SOX13

Set: Lung
